Drugs and their targets in the Therapeutic Target Database (DSigDB)
Organism: Homo sapiens
Each line gives the genes, then the name.

inhibitor of HTR1D -> 15532-75-9
inhibitor of HTR1D -> 1-(2-methoxyphenyl)propan-2-amine
inhibitor of HTR1D -> 5-(Nonyloxy)tryptamine
inhibitor of HTR1D -> 1-(2,5-Dimethoxy-phenyl)-piperazine
inhibitor of HTR1D -> CHEMBL61002
inhibitor of HTR1D -> 1-(4-bromophenyl)propan-2-amine
agonist of HTR1E -> BRL-54443
agonist of HTR1E -> BRL 54443 maleate
agonist of HTR1F -> GTPL21
inhibitor of HTR2A -> 1-(4-iodo-2,5-dimethoxyphenyl)propan-2-amine
inhibitor of HTR2A -> mescaline
inhibitor of HTR2A -> zotepine
inhibitor of HTR2A -> CINANSERIN
inhibitor of HTR2A -> CHEMBL274728
inhibitor of HTR2A -> STP (hallucinogen)
inhibitor of HTR2A -> Phenethylamine
inhibitor of HTR2A -> PSILOCIN
agonist of HTR2A -> DV-7028
multitarget of HTR1A, HTR2A; agonist of HTR1A; drug s of HTR1A, HTR2A; antagonist of HTR2A -> Adatanserin
antagonist of HTR2A; drug s of HTR2A -> Fananserin
inhibitor of HTR2A -> Glemanserin
inhibitor of HTR2A -> Altanserin
antagonist of HTR2A; drug s of HTR2A -> Sarpogrelate
inhibitor of HTR2A -> CHEMBL344273
inhibitor of HTR2A -> aniracetam
inhibitor of HTR2A -> Racemic DOTFM
antagonist of HTR2A; drug s of HTR2A -> Pimavanserin
antagonist of HTR2A, HTR2B, HTR2C -> Lilly 53857
inhibitor of HTR2A, HTR2B, HTR2C -> VER-3323
inhibitor of HTR2A, HTR2B, HTR2C -> YM-348
inhibitor of HTR2A, HTR2B, HTR2C -> CHEMBL76474
inhibitor of HTR2A, HTR2B, HTR2C -> CHEMBL201930
inhibitor of HTR2A, HTR2B, HTR2C -> CHEMBL77880
inhibitor of HTR2A, HTR2B, HTR2C -> CHEMBL76781
inhibitor of HTR2A, HTR2C -> N-3'-ethylaplysinopsin
inhibitor of HTR2A, HTR2C -> 6-bromoaplysinopsin
inhibitor of HTR2A, HTR2C -> Aplysinopsin
multitarget of HTR2A, HTR2C; drug s of HTR2A, HTR2C -> Eplivanserin fumarate
inhibitor of HTR2A, HTR2C -> Pruvanserin
inhibitor of HTR2A, HTR2C -> NELOTANSERIN
